Organism: Dictyostelium discoideum
Source: Gene Ontology annotations
Aspect: biological process
Evidence codes: IBA biological aspect of ancestor

Genes annotated directly (2):
- pde7 (cAMP phosphodiesterase): involved in, IBA
- pdsA (cAMP phosphodiesterase): involved in, IBA

GO term: negative regulation of adenylate cyclase-activating glucose-activated G protein-coupled receptor signaling pathway
Any process that stops, prevents, or reduces the frequency, rate or extent of the adenylate cyclase-activating glucose-activated G protein-coupled receptor signaling pathway.
Identifier: GO:0110034
Synonyms: negative regulation of adenylate cyclase-activating glucose-activated G-protein coupled receptor signaling pathway
Parent terms: is a negative regulation of adenylate cyclase-activating G protein-coupled receptor signaling pathway; is a regulation of adenylate cyclase-activating glucose-activated G protein-coupled receptor signaling pathway; is a negative regulation of glucose mediated signaling pathway
Regulates: negatively regulates adenylate cyclase-activating glucose-activated G protein-coupled receptor signaling pathway
